Organism: Mus musculus
Source: miEAA, GO Annotations indirect mature

microRNAs (38):
mmu-miR-297c-5p, mmu-miR-741-3p, mmu-miR-466c-3p, mmu-miR-362-3p, mmu-miR-185-5p, mmu-miR-466o-3p, mmu-miR-466l-3p, mmu-miR-124-3p, mmu-miR-1955-3p, mmu-miR-466a-3p, mmu-miR-1952, mmu-miR-466b-3p, mmu-miR-34b-3p, mmu-miR-297b-3p, mmu-miR-329-3p, mmu-miR-466p-3p, mmu-miR-466e-3p, mmu-miR-466f-3p, mmu-miR-297b-5p, mmu-miR-760-3p, mmu-miR-5113, mmu-miR-665-3p, mmu-miR-129-5p, mmu-miR-466m-3p, mmu-miR-467g,
mmu-miR-3473a, mmu-miR-450b-5p, mmu-miR-466d-3p, mmu-miR-149-5p, mmu-miR-677-5p, mmu-miR-1b-5p, mmu-miR-142a-5p, mmu-miR-297a-5p, mmu-miR-298-5p, mmu-miR-709, mmu-miR-882, mmu-miR-3082-5p, mmu-miR-3082-3p

microRNA set: mitochondrial respiratory chain complex III assembly (GO:0034551)
